Organism: Homo sapiens
Source: Enrichr library PFOCR Pathways 2023
Set type: genes read from a pathway figure of a published paper
Resource: https://pfocr.wikipathways.org/

Genes (11):
- RNF8 (ring finger protein 8)
- TAX1BP1 (Tax1 binding protein 1)
- NLK (nemo like kinase)
- TAB2 (TGF-beta activated kinase 1 (MAP3K7) binding protein 2)
- CADM1 (cell adhesion molecule 1)
- PDLIM2 (PDZ and LIM domain 2)
- TAB1 (TGF-beta activated kinase 1 (MAP3K7) binding protein 1)
- TRAF6 (TNF receptor associated factor 6)
- USP10 (ubiquitin specific peptidase 10)
- CYLD (CYLD lysine 63 deubiquitinase)
- MCL1 (MCL1 apoptosis regulator, BCL2 family member)

Set: PMC7399876 F1
Study: PMC7399876
